# cdkn1a

Organism: Homo sapiens
Source: Harmonizome dataset GeneRIF Biological Term Annotations
Set type: biological term
Association: gene-biological term associations from literature-supported statements describing functions of genes
Measurement: association by literature curation

cyclin-dependent kinase inhibitor 1A (p21, Cip1). This gene encodes a potent cyclin-dependent kinase inhibitor. The encoded protein binds to and inhibits the activity of cyclin-CDK2 or -CDK4 complexes, and thus functions as a regulator of cell cycle progression at G1. The expression of this gene is tightly controlled by the tumor suppressor protein p53, through which this protein mediates the p53-dependent cell cycle G1 phase arrest in response to a variety of stress stimuli. This protein can interact with proliferating cell nuclear antigen (PCNA), a DNA polymerase accessory factor, and plays a regulatory role in S phase DNA replication and DNA damage repair. This protein was reported to be specifically cleaved by CASP3-like caspases, which thus leads to a dramatic activation of CDK2, and may be instrumental in the execution of apoptosis following caspase activation. Multiple alternatively spliced variants have been found for this gene. [provided by RefSeq, Nov 2010] (NCBI Entrez Gene Database, 1026)

Genes (31):
ARID1A ATR BMAL1 CDK1 CDKN1A CDKN1B CDKN2A CDKN2B CDKN2C DTL ELAVL1 FALEC GADD45A IKZF1 KDM5B KLF6 LCMT2 LCOR MIR22 POLD3 POU2F1 SHROOM2 SMARCA4 SP1 TFAP2A
TFAP2C TP53 TRIM71 ZBTB16 ZBTB8A ZNHIT1
